# FOXE1 (forkhead box E1)

Organism: Homo sapiens
Source: DoRothEA, low-confidence levels D and E
Confidence scale: A (highest, curated) to E (lowest, predicted from motifs or co-expression)

Confidence E, positive mode of regulation (165):
ABCA13, ACTA1, ADAM2, ADGRF4, ADGRV1, ADH7, ALDH3B2, AP1M2, ARHGEF16, CALML3, CALML5, CAPNS2, CASP14, CD24, CDH1, CDH16, CEACAM6, CKM, CLCA2, CLDN8, CNFN, CRCT1, CSN3, CSRP3, CST6,
CWH43, CXCL17, CYLC1, CYLC2, DAPL1, DCD, DEFB123, DIO1, DLX3, DSC2, DSC3, DSG1, DSG3, DSP, DUSP13B, EPCAM, ESRP2, FAM25A, FLG2, FOXN1, GBP6, GJB6, GPR87, GRHL2, GRHL3,
HS6ST2, IL20RB, IL36G, IL36RN, IVL, IYD, KCNK10, KPLCE, KRT1, KRT10, KRT14, KRT15, KRT2, KRT25, KRT31, KRT32, KRT33A, KRT34, KRT5, KRT6A, KRT6C, KRT7, KRT71, KRT85, KRTAP1-1,
KRTAP1-3, KRTAP3-1, KRTAP3-3, KRTAP4-6, KRTAP4-7, KRTAP4-9, KRTAP8-1, KRTDAP, LAD1, LAMP3, LCE1B, LCE1C, LCE1F, LCE2C, LCE3D, LGALS7, LGALS7B, LIPG, LMOD2, LORICRIN, LRP2, LY6D, MAL2, MB, MBL2,
MROH2A, MSX1, MUC15, MYBPC2, MYH1, MYL2, NCCRP1, NKX2-1, NMU, NRAP, NXPH1, PADI3, PAX8, PCDH8, PGLYRP3, PKP1, PLPPR1, PPP1R27, PRR15L, PRR9, RBPJL, RFX4, RHCG, SACK1C, SBSN,
SCG3, SCGB1A1, SERPINB11, SERPINB12, SERPINB13, SERPINB3, SERPINB5, SFTA3, SFTPB, SHH, SLC26A7, SLC34A2, SLC39A2, SLC5A8, SLURP1, SMR3B, SPATA31D1, SPOCK3, SPRR1B, SPRR2B, SPRR2F, SPRR4, SYT12, TG, TMPRSS11A,
TMPRSS11D, TMPRSS2, TNNC2, TP63, TP73, TPO, TRIM29, TSHR, UGT1A7, UNC45B, VSNL1, WDR72, WFDC5, ZBED2, ZNF750
